Organism: Homo sapiens
Source: KEA3, PhosphoNetworks.rawKSI library
Content: substrates found on protein microarrays (PhosphoNetworks)

Substrates (125):
- ABI2 (abl interactor 2)
- ACAP2 (ArfGAP with coiled-coil, ankyrin repeat and PH domains 2)
- AIRIM (AFG2 interacting ribosome maturation factor)
- ASAP3 (ArfGAP with SH3 domain, ankyrin repeat and PH domain 3)
- ASPSCR1 (ASPSCR1 tether for SLC2A4, UBX domain containing)
- ATF6 (activating transcription factor 6)
- ATF6B (activating transcription factor 6 beta)
- BCL3 (BCL3 transcription coactivator)
- BFAR (bifunctional apoptosis regulator)
- BMX (BMX non-receptor tyrosine kinase)
- BPNT1 (3'(2'), 5'-bisphosphate nucleotidase 1)
- CCM2 (CCM2 scaffold protein)
- CHEK1 (checkpoint kinase 1)
- CHEK2 (checkpoint kinase 2)
- CHIC2 (cysteine rich hydrophobic domain 2)
- CHRAC1 (chromatin accessibility complex subunit 1)
- CLK1 (CDC like kinase 1)
- CNOT6 (CCR4-NOT transcription complex subunit 6)
- CRY1 (cryptochrome circadian regulator 1)
- CSAG2 (CSAG family member 2)
- CSDE1 (cold shock domain containing E1)
- CSNK1G2 (casein kinase 1 gamma 2)
- CSRP3 (cysteine and glycine rich protein 3)
- CTTN (cortactin)
- CXXC1 (CXXC finger protein 1)
- DAZAP1 (DAZ associated protein 1)
- DENR (density regulated re-initiation and release factor)
- DRAM1 (DNA damage regulated autophagy modulator 1)
- EBF4 (EBF transcription factor 4)
- EIF4A3 (eukaryotic translation initiation factor 4A3)
- EIF4B (eukaryotic translation initiation factor 4B)
- EPHB3 (EPH receptor B3)
- ERCC6L (ERCC excision repair 6 like DNA helicase)
- ETS1 (ETS proto-oncogene 1, transcription factor)
- EXOSC7 (exosome component 7)
- FAM110D (family with sequence similarity 110 member D)
- FEV (FEV transcription factor, ETS family member)
- FGR (FGR proto-oncogene, Src family tyrosine kinase)
- FIP1L1 (factor interacting with PAPOLA and CPSF1)
- FOXN3 (forkhead box N3)
- FOXP3 (forkhead box P3)
- GIT2 (GIT ArfGAP 2)
- GNA12 (G protein subunit alpha 12)
- GPATCH2L (G-patch domain containing 2 like)
- GPBP1L1 (GC-rich promoter binding protein 1 like 1)
- GRK5 (G protein-coupled receptor kinase 5)
- HCLS1 (hematopoietic cell-specific Lyn substrate 1)
- HIRIP3 (HIRA interacting protein 3)
- HLCS (holocarboxylase synthetase)
- HSFX1 (heat shock transcription factor family, X-linked 1)
- KHNYN (KH and NYN domain containing)
- LIG1 (DNA ligase 1)
- LZTFL1 (leucine zipper transcription factor like 1)
- MAPK7 (mitogen-activated protein kinase 7)
- MAZ (MYC associated zinc finger protein)
- MBNL3 (muscleblind like splicing regulator 3)
- MDM4 (MDM4 regulator of p53)
- MLX (MAX dimerization protein MLX)
- MTA1 (metastasis associated 1)
- MXD1 (MAX dimerization protein 1)
- NCBP2 (nuclear cap binding protein subunit 2)
- NEK3 (NIMA related kinase 3)
- NEUROD1 (neuronal differentiation 1)
- NFATC3 (nuclear factor of activated T cells 3)
- NFATC4 (nuclear factor of activated T cells 4)
- NIPBL (NIPBL cohesin loading factor)
- NOC2L (NOC2 like nucleolar associated transcriptional repressor)
- NOL7 (nucleolar protein 7)
- OLIG3 (oligodendrocyte transcription factor 3)
- ORC1 (origin recognition complex subunit 1)
- OTUD7B (OTU deubiquitinase 7B)
- PBX2 (PBX homeobox 2)
- PER1 (period circadian regulator 1)
- PHB2 (prohibitin 2)
- PHKG2 (phosphorylase kinase catalytic subunit gamma 2)
- POLR1H (RNA polymerase I subunit H)
- PPIE (peptidylprolyl isomerase E)
- PPP1R13L (protein phosphatase 1 regulatory subunit 13 like)
- PPP2R5D (protein phosphatase 2 regulatory subunit B'delta)
- PRDM1 (PR/SET domain 1)
- PRIM2 (DNA primase subunit 2)
- PRKACA (protein kinase cAMP-activated catalytic subunit alpha)
- PRKD2 (protein kinase D2)
- PTBP1 (polypyrimidine tract binding protein 1)
- PUM1 (pumilio RNA binding family member 1)
- RBM17 (RNA binding motif protein 17)
- RPA1 (replication protein A1)
- RPA2 (replication protein A2)
- RPS6KA2 (ribosomal protein S6 kinase A2)
- RSBN1 (round spermatid basic protein 1)
- SAFB2 (scaffold attachment factor B2)
- SARS1 (seryl-tRNA synthetase 1)
- SCAND2P (SCAN domain containing 2 pseudogene)
- SFMBT1 (Scm like with four mbt domains 1)
- SLC4A1AP (solute carrier family 4 member 1 adaptor protein)
- SNAI1 (snail family transcriptional repressor 1)
- SOX10 (SRY-box transcription factor 10)
- SOX30 (SRY-box transcription factor 30)
- SRSF1 (serine and arginine rich splicing factor 1)
- SSBP3 (single stranded DNA binding protein 3)
- SSBP4 (single stranded DNA binding protein 4)
- STK16 (serine/threonine kinase 16)
- TAF6 (TATA-box binding protein associated factor 6)
- TDP2 (tyrosyl-DNA phosphodiesterase 2)
- TERF2IP (TERF2 interacting protein)
- TFPT (TCF3 fusion partner)
- THOC1 (THO complex subunit 1)
- TOX (thymocyte selection associated high mobility group box)
- TRAT1 (T cell receptor associated transmembrane adaptor 1)
- TRIM26 (tripartite motif containing 26)
- TRIM31 (tripartite motif containing 31)
- WDR45B (WD repeat domain 45B)
- WWP1 (WW domain containing E3 ubiquitin protein ligase 1)
- XRCC1 (X-ray repair cross complementing 1)
- ZBED1 (zinc finger BED-type containing 1)
- ZC3H7A (zinc finger CCCH-type containing 7A)
- ZCCHC8 (zinc finger CCHC-type containing 8)
- ZDHHC11 (zDHHC palmitoyltransferase 11)
- ZHX1 (zinc fingers and homeoboxes 1)
- ZIC4 (Zic family zinc finger 4)
- ZNF428 (zinc finger protein 428)
- ZNF597 (zinc finger protein 597)
- ZNF606 (zinc finger protein 606)
- ZRANB2 (zinc finger RANBP2-type containing 2)
- ZSCAN20 (zinc finger and SCAN domain containing 20)

Kinase: ZAP70 (zeta chain of T cell receptor associated protein kinase 70)
